# DYRK1A (dual specificity tyrosine phosphorylation regulated kinase 1A)

Organism: Homo sapiens
Source: KEA3, PTMsigDB library
Content: substrates from PTMsigDB

Substrates (17):
CDKL5, DNM1, CCND1, RCAN1, NFATC1, GLI1, DYRK1A, TP53, MAPT, SF3B1, SPRY2, LIN52, CCNL2, FOXO1, POLR2A, AMPH, SNCA
